hereditary sensory neuropathy type 1D
Caenorhabditis elegans, Alliance of Genome Resources disease annotations

A hereditary sensory and autonomic neuropathy type 1 characterized by adult onset of a distal axonal sensory neuropathy affecting all modalities, often associated with distal ulceration and amputation as well as hyporeflexia, although some patients may show features suggesting upper neuron involvement that has material basis in heterozygous mutation in the ATL1 gene on chromosome 14q.

Identifier: DOID:0070156
Synonyms: hereditary sensory and autonomic neuropathy type 1D; hereditary sensory and autonomic neuropathy type ID; hereditary sensory neuropathy type ID; HSAN1D; HSN1D
Parent terms: is a hereditary sensory and autonomic neuropathy type 1
Evidence codes: IEA electronic annotation

Associated genes (1):
- atln-1 (GB1/RHD3-type G domain-containing protein): implicated via orthology, IEA based on ATL1 (Hsa)
